Organism: Homo sapiens
Source: miEAA, GO Annotations indirect mature

microRNAs (142):
- hsa-miR-100-5p
- hsa-miR-10a-5p
- hsa-miR-1207-5p
- hsa-miR-122-5p
- hsa-miR-1229-3p
- hsa-miR-124-3p
- hsa-miR-1281
- hsa-miR-1324
- hsa-miR-1343-5p
- hsa-miR-141-3p
- hsa-miR-155-5p
- hsa-miR-15a-5p
- hsa-miR-15b-5p
- hsa-miR-16-5p
- hsa-miR-17-5p
- hsa-miR-185-3p
- hsa-miR-186-3p
- hsa-miR-195-5p
- hsa-miR-197-3p
- hsa-miR-200a-3p
- hsa-miR-30b-5p
- hsa-miR-3120-3p
- hsa-miR-3126-5p
- hsa-miR-3150a-3p
- hsa-miR-3151-5p
- hsa-miR-3155a
- hsa-miR-3155b
- hsa-miR-3160-5p
- hsa-miR-3166
- hsa-miR-3175
- hsa-miR-3187-3p
- hsa-miR-320a-3p
- hsa-miR-320b
- hsa-miR-320c
- hsa-miR-320d
- hsa-miR-323a-5p
- hsa-miR-3714
- hsa-miR-374b-3p
- hsa-miR-3973
- hsa-miR-411-5p
- hsa-miR-424-5p
- hsa-miR-4253
- hsa-miR-4278
- hsa-miR-4283
- hsa-miR-4429
- hsa-miR-4435
- hsa-miR-4456
- hsa-miR-4468
- hsa-miR-4489
- hsa-miR-4492
- hsa-miR-4498
- hsa-miR-4505
- hsa-miR-4524a-3p
- hsa-miR-4524a-5p
- hsa-miR-4524b-3p
- hsa-miR-4524b-5p
- hsa-miR-4651
- hsa-miR-4667-5p
- hsa-miR-4690-3p
- hsa-miR-4700-5p
- hsa-miR-4701-5p
- hsa-miR-4714-3p
- hsa-miR-4716-5p
- hsa-miR-4731-5p
- hsa-miR-4755-3p
- hsa-miR-4761-3p
- hsa-miR-4763-3p
- hsa-miR-4778-3p
- hsa-miR-4781-3p
- hsa-miR-484
- hsa-miR-497-3p
- hsa-miR-497-5p
- hsa-miR-5001-5p
- hsa-miR-503-5p
- hsa-miR-541-3p
- hsa-miR-545-3p
- hsa-miR-548a-5p
- hsa-miR-548ab
- hsa-miR-548ad-5p
- hsa-miR-548ae-5p
- hsa-miR-548ak
- hsa-miR-548am-5p
- hsa-miR-548ap-5p
- hsa-miR-548aq-5p
- hsa-miR-548ar-5p
- hsa-miR-548as-5p
- hsa-miR-548au-5p
- hsa-miR-548ay-5p
- hsa-miR-548b-5p
- hsa-miR-548bb-5p
- hsa-miR-548c-5p
- hsa-miR-548d-5p
- hsa-miR-548h-5p
- hsa-miR-548i
- hsa-miR-548j-5p
- hsa-miR-548o-5p
- hsa-miR-548s
- hsa-miR-548w
- hsa-miR-548y
- hsa-miR-559
- hsa-miR-5685
- hsa-miR-5787
- hsa-miR-588
- hsa-miR-605-3p
- hsa-miR-608
- hsa-miR-6132
- hsa-miR-646
- hsa-miR-6504-3p
- hsa-miR-654-5p
- hsa-miR-6756-5p
- hsa-miR-6757-3p
- hsa-miR-6763-5p
- hsa-miR-6766-5p
- hsa-miR-6769a-5p
- hsa-miR-6769b-5p
- hsa-miR-6782-5p
- hsa-miR-6789-5p
- hsa-miR-6792-5p
- hsa-miR-6795-3p
- hsa-miR-6806-5p
- hsa-miR-6808-5p
- hsa-miR-6823-5p
- hsa-miR-6824-5p
- hsa-miR-6825-5p
- hsa-miR-6826-3p
- hsa-miR-6832-5p
- hsa-miR-6836-5p
- hsa-miR-6838-5p
- hsa-miR-6862-5p
- hsa-miR-6873-5p
- hsa-miR-6875-3p
- hsa-miR-6875-5p
- hsa-miR-6893-5p
- hsa-miR-762
- hsa-miR-7845-5p
- hsa-miR-8089
- hsa-miR-876-3p
- hsa-miR-9-3p
- hsa-miR-92a-2-5p
- hsa-miR-92b-3p
- hsa-miR-939-5p
- hsa-miR-940

microRNA set: response to auditory stimulus (GO:0010996)
